Organism: Homo sapiens
Source: Harmonizome dataset DisGeNET Gene-Disease Associations
Set type: disease
Association: gene-disease associations curated from genetic association studies
Measurement: genetic association by data aggregation from genome-wide association and other genetic association studies

Genes (7):
ACAT1, CTNNB1, KMT2A, MORC2, PACS1, SLC7A7, SRCAP

Gene list: Oral Aversion
Link: https://www.disgenet.org/browser/0/1/0/C3665983
